# GOBP_POSITIVE_REGULATION_OF_NEUROINFLAMMATORY_RESPONSE

Organism: Homo sapiens
Source: MSigDB 2026.2.Hs, GO biological process

positive regulation of neuroinflammatory response

Members (21):
MIR206, IL6, IL1B, TTBK1, PLCG2, TTC1, LRRK2, TAFA3, MMP8, MIR142, TNF, CCR1, IL33, IL18, STAP1, MAPK3, MAPK1, TREM2, CCL5, CCL3, NUPR1

Exact source: GO:0150078
